Organism: Homo sapiens
Source: miEAA, NPInter mature

microRNAs (7):
- hsa-miR-1197
- hsa-miR-1271-3p
- hsa-miR-147b-3p
- hsa-miR-182-3p
- hsa-miR-212-5p
- hsa-miR-455-3p
- hsa-miR-96-5p

microRNA set: AC012065.7
